Cell type: LAMP5-LHX6 GABA, allen brain
Species: Homo sapiens
Database: Human Reference Atlas ASCT+B tables
Located in: brain
Organ: allen brain
References: https://doi.org/10.64898/2025.12.15.694527

Gene markers (2):
- CHST9 (carbohydrate sulfotransferase 9)
- PDGFD (platelet derived growth factor D)
